abnormal chemical nociception
Mus musculus (genes given as human orthologs), Harmonizome dataset MPO Gene-Phenotype Associations

abnormal capability to sense pain elicited by chemical stimulation (Mammalian Phenotype Ontology, MP_0002735)

Link: http://www.informatics.jax.org/searches/Phat.cgi?id=MP:0002735
Set type: phenotype
Association: gene-phenotype associations from phenotyping studies of knockout mice
Measurement: association by various assays depending on phenotype

Genes (36):
PITX3, PTGIR, PTGER1, P2RX3, NMUR2, OPRL1, PIRT, GRIN2A, KCNIP3, TRPA1, ADCY1, PTGS2, ESR2, ASIC3, CNR1, HTR3A, GRIA1, KCNA1, SLC12A6, TRPV1, TACR1, POMK, TRPV4, CALCB, BHLHE22,
TRPM3, GRIK1, PROKR1, CACNA1B, ADCY8, BAMBI, HDC, FAAH, GRIA2, ABCC4, CACNA1C
